# Adult Nodular Lymphocyte Predominant Hodgkin Lymphoma

Organism: Homo sapiens
Source: DisGeNET, all sources
Class: Neoplastic Process

Score below 0.1, mostly text-mined (17):
- BCL6 (BCL6 transcription repressor)
- CCND1 (cyclin D1)
- TNFRSF8 (TNF receptor superfamily member 8)
- DUSP2 (dual specificity phosphatase 2)
- GATA3 (GATA binding protein 3)
- IGH (immunoglobulin heavy locus)
- JCHAIN (joining chain of multimeric IgA and IgM)
- JUNB (JunB proto-oncogene, AP-1 transcription factor subunit)
- BORCS8-MEF2B (BORCS8-MEF2B readthrough)
- MYC (MYC proto-oncogene, bHLH transcription factor)
- NOS1 (nitric oxide synthase 1)
- NOS2 (nitric oxide synthase 2)
- NPAT (nuclear protein, coactivator of histone transcription)
- SGK1 (serum/glucocorticoid regulated kinase 1)
- CFLAR (CASP8 and FADD like apoptosis regulator)
- AICDA (activation induced cytidine deaminase)
- MEF2B (myocyte enhancer factor 2B)

UMLS: C1332210
